Pagetodes antarcticus: curated Gene Ontology annotations
Source: UniProt-GOA
Evidence codes: ISS sequence or structural similarity

removal of superoxide radicals (biological process, GO:0019430)
- mb (Myoglobin): involved in, ISS

nitrite reductase activity (molecular function, GO:0098809)
- mb: enables, ISS

oxygen carrier activity (molecular function, GO:0005344)
- mb: enables, ISS

peroxidase activity (molecular function, GO:0004601)
- mb: enables, ISS

sarcoplasm (cellular component, GO:0016528)
- mb: located in, ISS
